Relations of Homo sapiens HNRNPK in curated interaction databases, through Pathway Commons (part 1 of 2)

HNRNPK interacts with AAR2 (BioGRID) [PMID 28515276]; ABI1 (IntAct/BioGRID) [PMID 23414517, 32296183]; ABI2 (IntAct/BioGRID) [PMID 25416956, 29892012, 32296183]; ACE2 (BioGRID) [PMID 36057605]; ACLY (BioGRID) [PMID 26344197, 35831314]; ACTB (IntAct/BioGRID) [PMID 16518874, 35831314]; ACTG1 (IntAct) [PMID 16518874]; ADAR (IntAct) [PMID 22810585]; ADARB1 (BioGRID) [PMID 32433965]; ADRB2 (IntAct/BioGRID) [PMID 23798571, 28298427]; AGR2 (BioGRID) [PMID 30575818]; AGRN (BioGRID) [PMID 29872149]; AHCY (IntAct/BioGRID) [PMID 28877994, 35831314]; AHSA1 (BioGRID) [PMID 26693507]; AIMP2 (BioGRID) [PMID 35546148]; AMOTL1 (HPRD) [PMID 16055720]; ANKRD28 (IntAct/BioGRID) [PMID 23414517]; ANLN (BioGRID) [PMID 31586073]; APBB1 (BioGRID) [PMID 16055720]; APEX1 (BioGRID) [PMID 22863883]; API5 (BioGRID) [PMID 27684187, 35831314]; APOBEC1 (IntAct/BioGRID) [PMID 32296183]; APOBEC3C (IntAct/BioGRID) [PMID 32296183, 34133714]; AQP5 (IntAct/BioGRID) [PMID 25416956]; ARF1 (IntAct) [PMID 16518874].
HNRNPK interacts with ARHGAP24 (BioGRID) [PMID 36168627]; ARID1A (HPRD) [PMID 16055720]; ARIH2 (BioGRID) [PMID 31253590]; ARL4D (BioGRID) [PMID 35844135]; ARL6IP5 (IntAct/BioGRID) [PMID 30021884]; ARRB1 (IntAct/BioGRID) [PMID 17620599]; ARRB2 (IntAct/BioGRID) [PMID 17620599]; ASB2 (BioGRID) [PMID 24337577]; ASXL2 (BioGRID) [PMID 36180891]; ATF1 (BioGRID) [PMID 25192599, 29884807, 35271311]; ATG13 (BioGRID) [PMID 35271311]; ATP5IF1 (IntAct/BioGRID) [PMID 30021884]; ATXN10 (IntAct) [PMID 32814053]; ATXN3 (BioGRID) [PMID 30455355]; AURKA (IntAct/BioGRID) [PMID 21821029, 28218735]; AURKB (BioGRID) [PMID 31586073]; AXL (BioGRID) [PMID 35022314]; BAG3 (BioGRID) [PMID 23824909]; BAP1 (BioGRID) [PMID 35446349]; BCCIP (BioGRID) [PMID 35831314]; BGLT3 (BioGRID) [PMID 32347575]; BIRC3 (BioGRID) [PMID 30948266]; BMI1 (IntAct) [PMID 34316702]; BRCA1 (BioGRID) [PMID 26831064]; BRD4 (BioGRID) [PMID 30554943, 31239290].
HNRNPK interacts with BRD7 (BioGRID) [PMID 30940648]; BTF3 (BioGRID) [PMID 33644029]; BTRC (IntAct/BioGRID) [PMID 21988832, 36199071]; C1QBP (BioGRID) [PMID 35831314]; C6orf226 (IntAct/BioGRID) [PMID 25416956, 29892012]; C8orf82 (BioGRID) [PMID 32877691]; CAD (HPRD) [PMID 16055720]; CALCOCO2 (BioGRID) [PMID 36317879]; CAMK2A (BioGRID) [PMID 22939629]; CAND1 (IntAct/BioGRID) [PMID 21145461]; CAPZA1 (BioGRID) [PMID 35831314]; CAPZB (BioGRID) [PMID 35271311, 35831314]; CARM1 (IntAct/BioGRID) [PMID 19101556, 26344197]; CASP2 (IntAct/BioGRID) [PMID 28514442, 33961781]; CBLB (BioGRID) [PMID 9399639]; CBX1 (BioGRID) [PMID 35271311]; CBX4 (BioGRID) [PMID 22825850]; CCAR1 (IntAct/BioGRID) [PMID 22365833]; CCAT1 (BioGRID) [PMID 34431227]; CCDC187 (BioGRID) [PMID 32296183]; CCDC33 (BioGRID) [PMID 25416956, 32296183]; CCNF (BioGRID) [PMID 36114006]; CCT2 (BioGRID) [PMID 35831314]; CD81 (BioGRID) [PMID 23463506]; CDC37 (BioGRID) [PMID 35831314].
HNRNPK interacts with CDC5L (IntAct/BioGRID) [PMID 20467437]; CDC73 (BioGRID) [PMID 27462432]; CDH1 (BioGRID) [PMID 25468996]; CDK2 (BioGRID) [PMID 21319273]; CDK7 (BioGRID) [PMID 36042349]; CDK9 (BioGRID) [PMID 17643375, 26209609]; CDKN1A (IntAct/BioGRID) [PMID 21988832]; CEBPB (BioGRID/HPRD) [PMID 9553145]; CELF1 (BioGRID) [PMID 29395067]; CEP135 (IntAct) [PMID 35709258]; CFDP1 (HPRD) [PMID 16055720]; CFTR (IntAct) [PMID 29924966, 31324722, 36012204]; CHD3 (BioGRID) [PMID 28977666]; CHD4 (BioGRID) [PMID 28977666]; CHEK2 (IntAct/BioGRID) [PMID 23178491]; CHMP4B (BioGRID) [PMID 31586073]; CHMP4C (BioGRID) [PMID 31586073]; CHTF18 (HPRD) [PMID 16055720]; CIC (BioGRID) [PMID 29844126]; CIRBP (IntAct/BioGRID) [PMID 21516116, 22365833, 25416956, 29892012, 32296183]; CIT (BioGRID) [PMID 31586073]; CKAP5 (BioGRID) [PMID 35831314]; CKB (BioGRID) [PMID 35831314]; CMTM5 (IntAct/BioGRID) [PMID 21516116]; CMTR1 (BioGRID) [PMID 30320910].
HNRNPK interacts with CNNM3 (IntAct/BioGRID/HPRD) [PMID 16189514, 32296183]; COLGALT1 (BioGRID) [PMID 35831314]; COPS5 (IntAct/BioGRID) [PMID 21145461]; CPOX (BioGRID) [PMID 35831314]; CPSF1 (HPRD) [PMID 16055720]; CPSF6 (IntAct/BioGRID/HPRD) [PMID 16055720, 22960638, 35271311]; CRBN (BioGRID) [PMID 26990986, 33470442]; CREB1 (BioGRID) [PMID 35831314]; CRY1 (BioGRID) [PMID 25756610]; CRY2 (BioGRID) [PMID 25756610]; CRYBG1 (IntAct/BioGRID) [PMID 30021884]; CSDE1 (BioGRID) [PMID 35831314]; CSK (IntAct/BioGRID/HPRD) [PMID 7516469, 12052863]; CTBP1 (IntAct) [PMID 31041561]; CTNNB1 (BioGRID) [PMID 16230076, 27684187]; CTNNBL1 (IntAct/BioGRID) [PMID 22365833]; CTTN (IntAct) [PMID 28877994]; CUL1 (IntAct/BioGRID) [PMID 21145461]; CUL2 (IntAct/BioGRID) [PMID 21145461, 35831314]; CUL3 (IntAct/BioGRID) [PMID 21145461, 34857003, 35563538]; CUL4A (BioGRID) [PMID 32235678, 34857003]; CUL4B (IntAct/BioGRID) [PMID 21145461]; CUL5 (IntAct/BioGRID) [PMID 21145461]; CUL7 (BioGRID) [PMID 24711643]; CYLD (BioGRID) [PMID 27591049].
HNRNPK interacts with DALRD3 (IntAct/BioGRID) [PMID 25416956]; DBH (IntAct) [PMID 32814053]; DCAF4L2 (BioGRID) [PMID 27158335]; DCUN1D1 (IntAct/BioGRID) [PMID 21145461]; DDRGK1 (BioGRID) [PMID 32807901]; DDX1 (BIND/BioGRID/HPRD) [PMID 12183465]; DDX17 (IntAct/BioGRID/HPRD) [PMID 15848144, 22365833, 34133714]; DDX21 (BioGRID) [PMID 35271311]; DDX23 (HPRD) [PMID 15848144]; DDX39A (BioGRID) [PMID 35831314]; DDX39B (BioGRID) [PMID 32989256, 35973989]; DDX3X (HPRD) [PMID 16055720]; DDX41 (IntAct) [PMID 25920683]; DDX5 (IntAct/BioGRID/HPRD) [PMID 15848144, 22365833, 35831314]; DDX56 (IntAct/BioGRID) [PMID 30021884]; DESI1 (BioGRID) [PMID 29666234]; DHX15 (BioGRID) [PMID 22939629]; DHX30 (HPRD) [PMID 16055720]; DHX9 (IntAct/BioGRID/HPRD) [PMID 15848144, 22365833, 35271311]; DIAPH1 (BioGRID/HPRD) [PMID 16055720, 35831314]; DIDO1 (IntAct/BioGRID/HPRD) [PMID 16189514]; DISC1 (IntAct) [PMID 31413325]; DNAJB11 (BioGRID) [PMID 35831314]; DOCK2 (IntAct/BioGRID) [PMID 25416956, 32296183]; DRP2 (IntAct/BioGRID) [PMID 30021884].
HNRNPK interacts with DSCR9 (IntAct) [PMID 35914814]; DTNA (BioGRID) [PMID 20111909]; DUSP1 (IntAct/BioGRID) [PMID 31980649]; DUSP14 (BioGRID) [PMID 28675297]; DUX4 (IntAct/BioGRID) [PMID 26816005]; DVL2 (BioGRID) [PMID 35831314]; DYNC1H1 (BioGRID) [PMID 35831314]; E2F1 (BIND) [PMID 12808131]; ECT2 (BioGRID) [PMID 31586073]; EED (BioGRID) [PMID 24457600]; EEF1A1 (BioGRID) [PMID 22939629]; EEF1D (BioGRID) [PMID 26344197]; EFTUD2 (BioGRID/HPRD) [PMID 15848144, 22939629, 28515276]; EGFR (IntAct/BioGRID) [PMID 15657067, 28065597]; EIF3F (BioGRID) [PMID 22457825]; EIF4A3 (BioGRID) [PMID 23084401]; EIF4B (BioGRID) [PMID 35831314]; EIF4G1 (IntAct) [PMID 23974796]; EIF5 (BioGRID) [PMID 22863883]; ELAC2 (BioGRID) [PMID 26344197]; ELAVL1 (IntAct/BioGRID/HPRD) [PMID 15848144, 22365833, 29395067, 29931370]; ELOC (BioGRID) [PMID 35831314]; EMC9 (BioGRID) [PMID 35271311]; EMD (BioGRID) [PMID 17620012]; ENO1 (BioGRID) [PMID 31536960].
HNRNPK interacts with EP300 (BioGRID) [PMID 33742100]; EPRS1 (HPRD) [PMID 16055720]; ESR1 (IntAct/BioGRID) [PMID 21182205]; ETNK2 (IntAct/BioGRID) [PMID 32296183]; EWSR1 (BioGRID) [PMID 29884807]; EXOSC8 (BioGRID) [PMID 34133714]; EZH2 (BioGRID) [PMID 36517590]; FAF1 (BioGRID) [PMID 28443643]; FAM120A (BioGRID) [PMID 33961781]; FANCD2 (BioGRID) [PMID 31180492]; FBL (HPRD) [PMID 15848144]; FBP1 (BioGRID) [PMID 32041737]; FBXL18 (IntAct/BioGRID) [PMID 25416956]; FBXO4 (BioGRID) [PMID 36329064]; FBXO6 (BioGRID) [PMID 22268729]; FBXO7 (BioGRID) [PMID 27503909]; FBXW7 (BioGRID) [PMID 28423622]; FDX1 (IntAct) [PMID 16518874]; FERMT2 (BioGRID) [PMID 22863883]; FMR1 (IntAct) [PMID 31413325]; FN1 (IntAct/BioGRID) [PMID 19738201]; FNBP1L (IntAct/BioGRID) [PMID 28514442, 33961781]; FOLR1 (BioGRID) [PMID 34185411]; FOXD4L1 (IntAct/BioGRID) [PMID 32296183]; FOXD4L3 (IntAct/BioGRID) [PMID 32296183].
HNRNPK interacts with FOXO1 (BioGRID) [PMID 36964488]; FUS (IntAct/BioGRID) [PMID 23681068, 25192599, 27460707, 29884807, 35271311]; FYN (BIND/IntAct/HPRD) [PMID 7516469, 8810341, 31413325]; FZR1 (BioGRID) [PMID 33306668]; G3BP1 (BioGRID) [PMID 35831314]; GAA (BioGRID) [PMID 22939629]; GABARAP (IntAct) [PMID 20562859]; GABARAPL1 (IntAct) [PMID 20562859]; GABARAPL2 (IntAct) [PMID 20562859]; GANAB (BioGRID) [PMID 34133714]; GFAP (IntAct) [PMID 32814053]; GFI1B (IntAct/BioGRID/HPRD) [PMID 16713569]; GFRA1 (BioGRID) [PMID 35831314]; GLDC (BioGRID) [PMID 34244482]; GNPDA1 (HPRD) [PMID 16189514]; GPC1 (BioGRID) [PMID 27576135]; GRAP2 (IntAct/BioGRID/HPRD) [PMID 16189514, 29892012]; GRB2 (IntAct/BioGRID) [PMID 12577067, 16518874, 19380743, 20936779, 21988832, 25416956 and 1 more]; GRIA4 (BioGRID) [PMID 20131911]; GSK3A (BioGRID) [PMID 27684187]; GSK3B (BioGRID) [PMID 30711629]; GSTP1 (BioGRID) [PMID 31536960]; GTF2I (BioGRID) [PMID 35831314]; GTF3C4 (BioGRID) [PMID 22939629]; GZMA (BioGRID) [PMID 19059912].
HNRNPK interacts with GZMK (BioGRID) [PMID 19059912]; H1-1 (BioGRID) [PMID 35831314]; H1-10 (HPRD) [PMID 15848144]; H1-2 (HPRD) [PMID 15848144]; H2AC4 (IntAct) [PMID 30021884]; H2AC8 (IntAct) [PMID 30021884]; H2BC21 (IntAct) [PMID 30021884]; H2BC5 (IntAct) [PMID 30021884]; H2BC9 (IntAct) [PMID 30021884]; H3-3A (BioGRID) [PMID 17403666]; H3-3B (BioGRID) [PMID 17403666]; H3-4 (BioGRID) [PMID 20850016]; H3C1 (BioGRID) [PMID 26527279]; H3C10 (BioGRID) [PMID 26527279]; H3C11 (BioGRID) [PMID 26527279]; H3C12 (BioGRID) [PMID 26527279]; H3C2 (BioGRID) [PMID 26527279]; H3C3 (BioGRID) [PMID 26527279]; H3C4 (BioGRID) [PMID 26527279]; H3C6 (BioGRID) [PMID 26527279]; H3C7 (BioGRID) [PMID 26527279]; H3C8 (BioGRID) [PMID 26527279]; H4C1 (BioGRID) [PMID 30804502]; H4C11 (BioGRID) [PMID 30804502]; H4C12 (BioGRID) [PMID 30804502].
HNRNPK interacts with H4C13 (BioGRID) [PMID 30804502]; H4C14 (BioGRID) [PMID 30804502]; H4C15 (BioGRID) [PMID 30804502]; H4C16 (BioGRID) [PMID 30804502]; H4C2 (BioGRID) [PMID 30804502]; H4C3 (BioGRID) [PMID 30804502]; H4C4 (BioGRID) [PMID 30804502]; H4C5 (BioGRID) [PMID 30804502]; H4C6 (BioGRID) [PMID 30804502]; H4C8 (BioGRID) [PMID 30804502]; H4C9 (BioGRID) [PMID 30804502]; HBZ (IntAct/BioGRID) [PMID 32296183]; HCK (IntAct/HPRD) [PMID 12029088]; HDAC2 (BioGRID) [PMID 30737378]; HDAC6 (BioGRID) [PMID 26643866, 35676659]; HDGF (BioGRID) [PMID 35831314]; HEXIM1 (BioGRID) [PMID 29845934]; HEY1 (BioGRID) [PMID 27129302]; HGS (BioGRID) [PMID 26344197]; HMGB1 (BIND/IntAct/BioGRID/HPRD) [PMID 11748221, 29721183]; HNRNPA0 (IntAct/BioGRID) [PMID 22365833, 22939629]; HNRNPA1 (IntAct/BioGRID/HPRD) [PMID 15848144, 17643375, 22446626, 22939629, 25324306, 26496610 and 1 more]; HNRNPA2B1 (IntAct/BioGRID/HPRD) [PMID 15848144, 30021884, 35271311]; HNRNPA3 (BioGRID/HPRD) [PMID 15848144, 22939629]; HNRNPC (HPRD) [PMID 15848144].
HNRNPK interacts with HNRNPD (IntAct/BioGRID) [PMID 22365833, 26318153, 26496610, 35271311]; HNRNPF (BioGRID) [PMID 22939629]; HNRNPH1 (BioGRID) [PMID 17643375, 26760575, 35271311]; HNRNPH2 (IntAct/BioGRID) [PMID 26496610]; HNRNPL (BIND/IntAct/BioGRID/HPRD) [PMID 10772858, 10809782, 15848144, 16055720, 22939629, 26344197 and 3 more]; HNRNPLL (IntAct/BioGRID) [PMID 25416956, 26871637, 29892012, 32296183, 34133714]; HNRNPM (BioGRID) [PMID 22939629]; HNRNPR (BioGRID/HPRD) [PMID 15848144, 22939629, 34133714]; HNRNPU (IntAct/BioGRID/HPRD) [PMID 15848144, 16055720, 22939629, 26344197, 33174841, 35831314]; HSP90AA1 (BioGRID) [PMID 31536960]; HSPA4 (BioGRID) [PMID 22939629]; HSPA5 (BioGRID) [PMID 36042349]; HTATIP2 (BioGRID) [PMID 35831314]; HTT (IntAct) [PMID 32814053]; HUWE1 (BioGRID) [PMID 25147182]; ICAM1 (BioGRID) [PMID 23463506]; IDH3G (BioGRID) [PMID 22939629]; IFI16 (BioGRID) [PMID 31665637]; IFI44L (HPRD) [PMID 15848144]; IFNAR1 (BioGRID) [PMID 24075985]; IGF2BP1 (IntAct/BioGRID) [PMID 19029303, 35271311]; IGF2BP3 (BioGRID) [PMID 35031058]; IGSF8 (BioGRID) [PMID 23463506]; IKZF1 (BioGRID) [PMID 35583604]; IKZF3 (BioGRID) [PMID 35583604].
HNRNPK interacts with IL15RA (IntAct) [PMID 16518874]; ILF3 (BioGRID) [PMID 22939629, 29395067, 35831314]; IMPDH2 (BioGRID) [PMID 35831314]; INSIG1 (BioGRID) [PMID 32322062]; INSIG2 (BioGRID) [PMID 32322062]; IPO5 (BioGRID) [PMID 34133714]; IQGAP1 (BioGRID) [PMID 35831314]; IRGC (IntAct/BioGRID) [PMID 32296183]; ISG15 (BioGRID) [PMID 16009940]; ITFG1 (BioGRID) [PMID 25437307]; ITGA4 (BioGRID) [PMID 22623428]; ITK (BIND/BioGRID/HPRD) [PMID 8810341]; ITSN1 (IntAct) [PMID 35914814]; ITSN2 (BioGRID) [PMID 22558309]; IVNS1ABP (BioGRID) [PMID 23825951]; JMJD6 (IntAct) [PMID 24498420]; JPH3 (IntAct) [PMID 32814053]; JUN (IntAct) [PMID 25609649]; KAT6A (BioGRID) [PMID 36180891]; KCTD8 (IntAct/BioGRID) [PMID 32296183]; KCTD9 (BioGRID) [PMID 36055981]; KHDRBS1 (BIND/IntAct/BioGRID/HPRD) [PMID 12370808, 21988832, 22365833, 31413325]; KHDRBS2 (IntAct/BioGRID/HPRD) [PMID 16189514, 17643375, 30886144, 32296183, 34133714]; KHDRBS3 (IntAct/BioGRID) [PMID 16189514, 22365833, 32296183, 34133714]; KIF14 (BioGRID) [PMID 31586073].
HNRNPK interacts with KIF20A (BioGRID) [PMID 31586073]; KIF23 (BioGRID) [PMID 31586073]; KLC1 (BioGRID) [PMID 35831314]; KLF1 (IntAct/BioGRID) [PMID 32296183]; KLHL23 (IntAct/BioGRID) [PMID 28514442, 33961781]; KPNA5 (IntAct) [PMID 25158218]; KRAS (BioGRID) [PMID 27684187]; KRT17 (BioGRID) [PMID 29859926]; KRT18 (BioGRID) [PMID 35831314]; L1TD1 (IntAct) [PMID 25702638]; LARP4 (BioGRID) [PMID 34133714]; LARP7 (BioGRID) [PMID 29845934]; LEMD3 (BioGRID) [PMID 35831314]; LGALS9 (BioGRID) [PMID 31995728]; LGR4 (BioGRID) [PMID 24639526]; LIN28A (IntAct) [PMID 34816099]; LINC03040 (BioGRID) [PMID 32296183]; LMNA (BioGRID) [PMID 25948554]; LMNB1 (BioGRID) [PMID 35831314]; LPAR1 (BioGRID) [PMID 34133714]; LRRC59 (BioGRID) [PMID 32788342]; LRRK1 (IntAct/BioGRID) [PMID 20697350]; LRRK2 (IntAct) [PMID 31046837]; LRSAM1 (IntAct) [PMID 27615052]; LSM2 (BioGRID) [PMID 35831314].
HNRNPK interacts with LYN (IntAct/BioGRID/HPRD) [PMID 7516469, 23503679]; MAGEL2 (BioGRID) [PMID 34265304]; MAGOH (BioGRID) [PMID 23084401]; MAP1LC3A (IntAct) [PMID 20562859]; MAP1LC3B (IntAct) [PMID 20562859]; MAP2K1 (BioGRID) [PMID 27684187]; MAP2K2 (IntAct/BioGRID) [PMID 32296183]; MAP2K3 (BioGRID) [PMID 27684187]; MAP3K1 (IntAct/BioGRID) [PMID 30021884]; MAPK10 (HPRD) [PMID 11259409]; MAPK13 (IntAct) [PMID 19135240]; MAPT (IntAct) [PMID 26269332, 32812023, 35063084]; MARCHF8 (BioGRID) [PMID 36317879]; MARK4 (IntAct/BioGRID) [PMID 25416956]; MAT2A (BioGRID) [PMID 35831314]; MATR3 (IntAct/BioGRID/HPRD) [PMID 16189514, 25416956, 26496610, 29511296, 29884807, 32296183]; MAU2 (BioGRID) [PMID 31010829]; MBNL1 (BioGRID) [PMID 21900255]; MCM2 (BioGRID) [PMID 25963833]; MDH2 (BioGRID) [PMID 32877691]; MDM2 (IntAct/BioGRID) [PMID 19249676, 22825850, 23092970]; MEPCE (BioGRID) [PMID 17643375, 29845934]; METTL14 (IntAct/BioGRID) [PMID 29507755]; METTL17 (BioGRID) [PMID 32877691]; METTL3 (IntAct/BioGRID) [PMID 29507755].
HNRNPK interacts with MICALL2 (BioGRID) [PMID 36307841]; MIR1-1 (BioGRID) [PMID 28431233]; MIR1-2 (BioGRID) [PMID 28431233]; MIR106A (BioGRID) [PMID 28431233]; MIR106B (BioGRID) [PMID 28431233]; MIR107 (BioGRID) [PMID 28431233]; MIR10B (BioGRID) [PMID 28431233]; MIR122 (BioGRID) [PMID 28431233]; MIR128-1 (BioGRID) [PMID 28431233]; MIR128-2 (BioGRID) [PMID 28431233]; MIR138-1 (BioGRID) [PMID 28431233]; MIR138-2 (BioGRID) [PMID 28431233]; MIR140 (BioGRID) [PMID 28431233]; MIR141 (BioGRID) [PMID 28431233]; MIR143 (BioGRID) [PMID 28431233]; MIR145 (BioGRID) [PMID 28431233]; MIR155 (BioGRID) [PMID 28431233]; MIR15A (BioGRID) [PMID 28431233]; MIR15B (BioGRID) [PMID 28431233]; MIR16-1 (BioGRID) [PMID 28431233]; MIR16-2 (BioGRID) [PMID 28431233]; MIR17 (BioGRID) [PMID 28431233]; MIR18A (BioGRID) [PMID 28431233]; MIR18B (BioGRID) [PMID 28431233]; MIR199A1 (BioGRID) [PMID 28431233].
HNRNPK interacts with MIR199A2 (BioGRID) [PMID 28431233]; MIR19A (BioGRID) [PMID 28431233]; MIR19B1 (BioGRID) [PMID 28431233]; MIR19B2 (BioGRID) [PMID 28431233]; MIR200A (BioGRID) [PMID 28431233]; MIR200B (BioGRID) [PMID 28431233]; MIR200C (BioGRID) [PMID 28431233]; MIR205 (BioGRID) [PMID 28431233]; MIR206 (BioGRID) [PMID 28431233]; MIR20A (BioGRID) [PMID 28431233]; MIR20B (BioGRID) [PMID 28431233]; MIR21 (BioGRID) [PMID 28431233]; MIR214 (BioGRID) [PMID 28431233]; MIR221 (BioGRID) [PMID 28431233]; MIR222 (BioGRID) [PMID 28431233]; MIR25 (BioGRID) [PMID 28431233]; MIR29A (BioGRID) [PMID 28431233]; MIR29B1 (BioGRID) [PMID 28431233]; MIR29B2 (BioGRID) [PMID 28431233]; MIR29C (BioGRID) [PMID 28431233]; MIR31 (BioGRID) [PMID 28431233]; MIR34A (BioGRID) [PMID 28431233]; MIR34B (BioGRID) [PMID 28431233]; MIR34C (BioGRID) [PMID 28431233]; MIR363 (BioGRID) [PMID 28431233].
HNRNPK interacts with MIR429 (BioGRID) [PMID 28431233]; MIR451A (BioGRID) [PMID 28431233]; MIR7-2 (BioGRID) [PMID 28431233]; MIR7-3 (BioGRID) [PMID 28431233]; MIR9-1 (BioGRID) [PMID 28431233]; MIR9-2 (BioGRID) [PMID 28431233]; MIR9-3 (BioGRID) [PMID 28431233]; MIR92A1 (BioGRID) [PMID 28431233]; MIR92A2 (BioGRID) [PMID 28431233]; MIR93 (BioGRID) [PMID 28431233]; MIR98 (BioGRID) [PMID 28431233]; MIRLET7A1 (BioGRID) [PMID 28431233]; MIRLET7A2 (BioGRID) [PMID 28431233]; MIRLET7A3 (BioGRID) [PMID 28431233]; MIRLET7B (BioGRID) [PMID 28431233]; MIRLET7C (BioGRID) [PMID 28431233]; MIRLET7D (BioGRID) [PMID 28431233]; MIRLET7E (BioGRID) [PMID 28431233]; MIRLET7F1 (BioGRID) [PMID 28431233]; MIRLET7F2 (BioGRID) [PMID 28431233]; MIRLET7G (BioGRID) [PMID 28431233]; MIRLET7I (BioGRID) [PMID 28431233]; MISP (IntAct/BioGRID) [PMID 32296183]; MKI67 (HPRD) [PMID 15848144]; MORF4L1 (BioGRID) [PMID 17573780].
HNRNPK interacts with MORF4L2 (BioGRID) [PMID 17573780]; MPO (IntAct/BioGRID) [PMID 30021884]; MRGBP (BioGRID) [PMID 17573780]; MRPL23 (BioGRID) [PMID 22939629]; MRPL58 (BioGRID) [PMID 32877691]; MRPL9 (IntAct/BioGRID) [PMID 32296183]; MRPS26 (BioGRID) [PMID 32877691]; MRRF (BioGRID) [PMID 32877691]; MSN (BioGRID) [PMID 35831314]; MSX2 (BioGRID) [PMID 35356984]; MTERF3 (BioGRID) [PMID 32877691]; MTIF3 (BioGRID) [PMID 32877691]; MTRFR (BioGRID) [PMID 32877691]; MYC (IntAct/BioGRID) [PMID 17314511, 29467282, 35013218, 36424410]; MYCN (BioGRID) [PMID 35013218]; MYO6 (IntAct) [PMID 29293066]; MYPOP (IntAct/BioGRID) [PMID 32296183]; MYZAP (HPRD) [PMID 16055720]; NAA10 (BioGRID) [PMID 35831314]; NAA40 (BioGRID) [PMID 33916271]; NAPA (IntAct) [PMID 28877994]; NAPG (IntAct) [PMID 28877994]; NAPRT (BioGRID) [PMID 22863883]; NCAPH (BioGRID) [PMID 35271311]; NCBP1 (IntAct) [PMID 32960270].
HNRNPK interacts with NCBP2 (IntAct) [PMID 32960270]; NCBP3 (IntAct) [PMID 32960270]; NCK2 (IntAct/BioGRID/HPRD) [PMID 11557983, 16189514]; NCL (BioGRID/HPRD) [PMID 15848144, 22863883, 26344197]; NDN (IntAct/BioGRID) [PMID 32529326]; NDUFV2 (IntAct) [PMID 32814053]; NEDD4 (BioGRID/HPRD) [PMID 16055720]; NEDD8 (IntAct/BioGRID) [PMID 21145461]; NEK2 (BioGRID) [PMID 29863498]; NFIC (BioGRID) [PMID 35831314]; NFKB1 (IntAct) [PMID 25609649]; NIPBL (BioGRID) [PMID 31010829]; NMI (BioGRID) [PMID 35831314]; NMRAL1 (BioGRID) [PMID 31796584]; NOLC1 (HPRD) [PMID 15848144]; NONO (HPRD) [PMID 15848144]; NOP2 (HPRD) [PMID 15848144]; NOS3 (IntAct) [PMID 32814053]; NOTO (IntAct/BioGRID) [PMID 32296183]; NPDC1 (IntAct/BioGRID/HPRD) [PMID 16189514, 32296183]; NPLOC4 (BioGRID) [PMID 26344197]; NPM1 (BioGRID/HPRD) [PMID 15848144, 30532072]; NR2C2 (BioGRID) [PMID 30463901]; NSD2 (BioGRID) [PMID 31248990]; NTRK1 (BioGRID) [PMID 25921289].